Transcription factor: MYB77 (AT3G50060) (part 4 of 6)
Species: Arabidopsis thaliana
Database: AGRIS AtRegNet

DAP-seq targets, PMID 27203113, continued:
AT4G11945, AT4G11950, AT4G11970, AT4G11990, AT4G12000, AT4G12005, AT4G12050, AT4G12060, AT4G12065, AT4G12090, AT4G12100, AT4G12115, AT4G12130, AT4G12135, AT4G12140, AT4G12150, AT4G12160, AT4G12200, AT4G12210, AT4G12270, AT4G12280, AT4G12380, AT4G12410, AT4G12432, AT4G12450,
AT4G12490, AT4G12500, AT4G12510, AT4G12520, AT4G12540, AT4G12545, AT4G12580, AT4G12640, AT4G12650, AT4G12670, AT4G12680, AT4G12690, AT4G12700, AT4G12750, AT4G12770, AT4G12830, AT4G12840, AT4G12850, AT4G12870, AT4G12915, AT4G12917, AT4G12930, AT4G12940, AT4G12980, AT4G13000,
AT4G13010, AT4G13030, AT4G13040, AT4G13050, AT4G13070, AT4G13100, AT4G13110, AT4G13120, AT4G13130, AT4G13150, AT4G13180, AT4G13190, AT4G13200, AT4G13215, AT4G13220, AT4G13230, AT4G13245, AT4G13263, AT4G13285, AT4G13330, AT4G13370, AT4G13400, AT4G13442, AT4G13450, AT4G13470,
AT4G13490, AT4G13495, AT4G13500, AT4G13530, AT4G13540, AT4G13550, AT4G13580, AT4G13590, AT4G13600, AT4G13611, AT4G13690, AT4G13710, AT4G13760, AT4G13780, AT4G13790, AT4G13840, AT4G13885, AT4G13960, AT4G13965, AT4G13968, AT4G13990, AT4G14020, AT4G14090, AT4G14100, AT4G14103,
AT4G14135, AT4G14145, AT4G14149, AT4G14160, AT4G14165, AT4G14190, AT4G14200, AT4G14240, AT4G14250, AT4G14270, AT4G14272, AT4G14290, AT4G14300, AT4G14305, AT4G14315, AT4G14342, AT4G14360, AT4G14368, AT4G14370, AT4G14385, AT4G14420, AT4G14470, AT4G14480, AT4G14520, AT4G14600,
AT4G14620, AT4G14622, AT4G14650, AT4G14730, AT4G14740, AT4G14746, AT4G14780, AT4G14805, AT4G14810, AT4G14819, AT4G14820, AT4G14905, AT4G14920, AT4G14930, AT4G14970, AT4G14980, AT4G14990, AT4G15010, AT4G15030, AT4G15040, AT4G15053, AT4G15061, AT4G15096, AT4G15140, AT4G15150,
AT4G15160, AT4G15240, AT4G15242, AT4G15260, AT4G15270, AT4G15390, AT4G15430, AT4G15450, AT4G15460, AT4G15475, AT4G15520, AT4G15545, AT4G15630, AT4G15660, AT4G15700, AT4G15710, AT4G15720, AT4G15740, AT4G15750, AT4G15755, AT4G15765, AT4G15820, AT4G15830, AT4G15840, AT4G15890,
AT4G15953, AT4G15955, AT4G15960, AT4G15970, AT4G15980, AT4G15990, AT4G16000, AT4G16040, AT4G16060, AT4G16100, AT4G16105, AT4G16140, AT4G16141, AT4G16146, AT4G16150, AT4G16162, AT4G16165, AT4G16220, AT4G16230, AT4G16235, AT4G16240, AT4G16267, AT4G16330, AT4G16360, AT4G16380,
AT4G16410, AT4G16430, AT4G16444, AT4G16447, AT4G16450, AT4G16460, AT4G16475, AT4G16490, AT4G16500, AT4G16510, AT4G16530, AT4G16580, AT4G16610, AT4G16630, AT4G16640, AT4G16650, AT4G16670, AT4G16720, AT4G16745, AT4G16748, AT4G16750, AT4G16765, AT4G16770, AT4G16790, AT4G16800,
AT4G16810, AT4G16830, AT4G16835, AT4G16850, AT4G16870, AT4G16930, AT4G16935, AT4G16960, AT4G17020, AT4G17085, AT4G17098, AT4G17100, AT4G17140, AT4G17150, AT4G17240, AT4G17280, AT4G17310, AT4G17350, AT4G17360, AT4G17410, AT4G17440, AT4G17470, AT4G17483, AT4G17505, AT4G17520,
AT4G17612, AT4G17620, AT4G17660, AT4G17670, AT4G17680, AT4G17700, AT4G17740, AT4G17780, AT4G17790, AT4G17800, AT4G17830, AT4G17840, AT4G17908, AT4G17910, AT4G17940, AT4G17960, AT4G17975, AT4G17990, AT4G17998, AT4G18030, AT4G18060, AT4G18080, AT4G18180, AT4G18250, AT4G18280,
AT4G18282, AT4G18320, AT4G18330, AT4G18335, AT4G18340, AT4G18380, AT4G18400, AT4G18425, AT4G18440, AT4G18450, AT4G18460, AT4G18465, AT4G18490, AT4G18530, AT4G18540, AT4G18570, AT4G18590, AT4G18596, AT4G18630, AT4G18650, AT4G18660, AT4G18670, AT4G18690, AT4G18810, AT4G18820,
AT4G18850, AT4G18900, AT4G18920, AT4G18940, AT4G18950, AT4G18970, AT4G19130, AT4G19150, AT4G19190, AT4G19191, AT4G19220, AT4G19250, AT4G19270, AT4G19370, AT4G19380, AT4G19390, AT4G19400, AT4G19420, AT4G19430, AT4G19440, AT4G19452, AT4G19480, AT4G19500, AT4G19510, AT4G19520,
AT4G19530, AT4G19570, AT4G19590, AT4G19620, AT4G19633, AT4G19645, AT4G19720, AT4G19730, AT4G19740, AT4G19800, AT4G19820, AT4G19860, AT4G19865, AT4G19910, AT4G19925, AT4G19930, AT4G19970, AT4G19980, AT4G20000, AT4G20030, AT4G20040, AT4G20080, AT4G20115, AT4G20150, AT4G20190,
AT4G20220, AT4G20230, AT4G20250, AT4G20290, AT4G20300, AT4G20310, AT4G20320, AT4G20325, AT4G20340, AT4G20350, AT4G20390, AT4G20420, AT4G20450, AT4G20480, AT4G20730, AT4G20760, AT4G20790, AT4G20810, AT4G20820, AT4G20830, AT4G20840, AT4G20880, AT4G20920, AT4G21020, AT4G21213,
AT4G21216, AT4G21240, AT4G21323, AT4G21360, AT4G21420, AT4G21445, AT4G21500, AT4G21520, AT4G21580, AT4G21605, AT4G21620, AT4G21630, AT4G21650, AT4G21660, AT4G21700, AT4G21705, AT4G21720, AT4G21730, AT4G21740, AT4G21745, AT4G21770, AT4G21820, AT4G21870, AT4G21880, AT4G21895,
AT4G21902, AT4G21903, AT4G21910, AT4G21930, AT4G21950, AT4G22020, AT4G22030, AT4G22066, AT4G22090, AT4G22110, AT4G22120, AT4G22165, AT4G22190, AT4G22212, AT4G22214, AT4G22217, AT4G22233, AT4G22235, AT4G22240, AT4G22250, AT4G22265, AT4G22280, AT4G22285, AT4G22290, AT4G22320,
AT4G22370, AT4G22380, AT4G22390, AT4G22440, AT4G22450, AT4G22470, AT4G22485, AT4G22490, AT4G22505, AT4G22517, AT4G22530, AT4G22545, AT4G22560, AT4G22580, AT4G22592, AT4G22620, AT4G22630, AT4G22635, AT4G22640, AT4G22650, AT4G22666, AT4G22720, AT4G22740, AT4G22750, AT4G22754,
AT4G22760, AT4G22770, AT4G22785, AT4G22790, AT4G22820, AT4G22830, AT4G22940, AT4G22960, AT4G22980, AT4G23000, AT4G23030, AT4G23040, AT4G23050, AT4G23090, AT4G23120, AT4G23205, AT4G23215, AT4G23330, AT4G23350, AT4G23364, AT4G23440, AT4G23490, AT4G23493, AT4G23500, AT4G23515,
AT4G23520, AT4G23530, AT4G23540, AT4G23580, AT4G23590, AT4G23610, AT4G23620, AT4G23635, AT4G23670, AT4G23680, AT4G23720, AT4G23730, AT4G23740, AT4G23760, AT4G23820, AT4G23870, AT4G23885, AT4G23950, AT4G23960, AT4G23970, AT4G24015, AT4G24025, AT4G24050, AT4G24060, AT4G24070,
AT4G24090, AT4G24100, AT4G24110, AT4G24170, AT4G24175, AT4G24265, AT4G24310, AT4G24320, AT4G24370, AT4G24410, AT4G24480, AT4G24530, AT4G24550, AT4G24600, AT4G24610, AT4G24652, AT4G24700, AT4G24710, AT4G24730, AT4G24780, AT4G24790, AT4G24805, AT4G24810, AT4G24820, AT4G24830,
AT4G24840, AT4G24880, AT4G24910, AT4G24950, AT4G24970, AT4G24973, AT4G25020, AT4G25030, AT4G25090, AT4G25170, AT4G25370, AT4G25410, AT4G25433, AT4G25510, AT4G25550, AT4G25610, AT4G25620, AT4G25635, AT4G25660, AT4G25670, AT4G25672, AT4G25690, AT4G25707, AT4G25719, AT4G25780,
AT4G25790, AT4G25800, AT4G25830, AT4G25835, AT4G25870, AT4G25890, AT4G25920, AT4G25940, AT4G25980, AT4G26005, AT4G26030, AT4G26040, AT4G26055, AT4G26120, AT4G26130, AT4G26170, AT4G26180, AT4G26190, AT4G26220, AT4G26255, AT4G26290, AT4G26340, AT4G26365, AT4G26375, AT4G26380,
AT4G26385, AT4G26390, AT4G26410, AT4G26480, AT4G26485, AT4G26490, AT4G26542, AT4G26580, AT4G26582, AT4G26620, AT4G26670, AT4G26675, AT4G26701, AT4G26710, AT4G26730, AT4G26795, AT4G26820, AT4G26830, AT4G26880, AT4G26910, AT4G26920, AT4G26940, AT4G26950, AT4G26980, AT4G26990,
AT4G27020, AT4G27090, AT4G27220, AT4G27250, AT4G27270, AT4G27290, AT4G27300, AT4G27340, AT4G27380, AT4G27390, AT4G27435, AT4G27480, AT4G27560, AT4G27570, AT4G27580, AT4G27585, AT4G27590, AT4G27595, AT4G27597, AT4G27620, AT4G27640, AT4G27652, AT4G27660, AT4G27700, AT4G27740,
AT4G27790, AT4G27810, AT4G27870, AT4G27875, AT4G27880, AT4G28000, AT4G28005, AT4G28020, AT4G28060, AT4G28070, AT4G28080, AT4G28100, AT4G28140, AT4G28181, AT4G28230, AT4G28240, AT4G28260, AT4G28290, AT4G28300, AT4G28330, AT4G28340, AT4G28350, AT4G28370, AT4G28380, AT4G28397,
AT4G28405, AT4G28410, AT4G28450, AT4G28460, AT4G28550, AT4G28570, AT4G28652, AT4G28670, AT4G28690, AT4G28740, AT4G28770, AT4G28780, AT4G28790, AT4G28800, AT4G28815, AT4G28830, AT4G28840, AT4G28870, AT4G28990, AT4G29000, AT4G29030, AT4G29033, AT4G29090, AT4G29110, AT4G29200,
AT4G29240, AT4G29250, AT4G29260, AT4G29270, AT4G29310, AT4G29390, AT4G29410, AT4G29440, AT4G29450, AT4G29548, AT4G29560, AT4G29590, AT4G29620, AT4G29650, AT4G29680, AT4G29700, AT4G29780, AT4G29890, AT4G29905, AT4G29920, AT4G29930, AT4G29950, AT4G29980, AT4G30000, AT4G30010,
AT4G30020, AT4G30030, AT4G30040, AT4G30050, AT4G30060, AT4G30090, AT4G30097, AT4G30130, AT4G30150, AT4G30170, AT4G30180, AT4G30230, AT4G30240, AT4G30310, AT4G30330, AT4G30350, AT4G30370, AT4G30380, AT4G30390, AT4G30400, AT4G30410, AT4G30460, AT4G30470, AT4G30490, AT4G30500,
AT4G30540, AT4G30600, AT4G30620, AT4G30662, AT4G30670, AT4G30760, AT4G30780, AT4G30790, AT4G30900, AT4G30910, AT4G30970, AT4G30975, AT4G30990, AT4G31010, AT4G31020, AT4G31060, AT4G31080, AT4G31100, AT4G31110, AT4G31115, AT4G31130, AT4G31140, AT4G31150, AT4G31230, AT4G31250,
AT4G31260, AT4G31310, AT4G31320, AT4G31340, AT4G31350, AT4G31360, AT4G31398, AT4G31410, AT4G31430, AT4G31441, AT4G31450, AT4G31460, AT4G31480, AT4G31490, AT4G31510, AT4G31570, AT4G31615, AT4G31620, AT4G31630, AT4G31640, AT4G31650, AT4G31660, AT4G31680, AT4G31690, AT4G31740,
AT4G31760, AT4G31790, AT4G31810, AT4G31860, AT4G31875, AT4G31880, AT4G31890, AT4G31895, AT4G31930, AT4G31960, AT4G31980, AT4G31985, AT4G32000, AT4G32030, AT4G32050, AT4G32060, AT4G32090, AT4G32120, AT4G32175, AT4G32272, AT4G32285, AT4G32290, AT4G32330, AT4G32340, AT4G32342,
AT4G32350, AT4G32360, AT4G32370, AT4G32375, AT4G32440, AT4G32475, AT4G32480, AT4G32510, AT4G32530, AT4G32560, AT4G32580, AT4G32605, AT4G32620, AT4G32640, AT4G32670, AT4G32700, AT4G32750, AT4G32760, AT4G32785, AT4G32800, AT4G32820, AT4G32870, AT4G32900, AT4G32915, AT4G32930,
AT4G32950, AT4G32970, AT4G33060, AT4G33070, AT4G33080, AT4G33120, AT4G33130, AT4G33145, AT4G33160, AT4G33170, AT4G33180, AT4G33230, AT4G33280, AT4G33355, AT4G33370, AT4G33420, AT4G33500, AT4G33540, AT4G33550, AT4G33585, AT4G33590, AT4G33625, AT4G33640, AT4G33660, AT4G33666,
AT4G33670, AT4G33700, AT4G33710, AT4G33740, AT4G33760, AT4G33780, AT4G33820, AT4G33840, AT4G33850, AT4G33870, AT4G33890, AT4G33930, AT4G33940, AT4G33945, AT4G33960, AT4G33970, AT4G33985, AT4G34035, AT4G34065, AT4G34090, AT4G34140, AT4G34170, AT4G34220, AT4G34265, AT4G34270,
AT4G34290, AT4G34300, AT4G34310, AT4G34330, AT4G34360, AT4G34380, AT4G34400, AT4G34412, AT4G34450, AT4G34480, AT4G34540, AT4G34560, AT4G34588, AT4G34600, AT4G34630, AT4G34660, AT4G34750, AT4G34760, AT4G34770, AT4G34800, AT4G34810, AT4G34880, AT4G34881, AT4G34920, AT4G34930,
AT4G34950, AT4G34975, AT4G35030, AT4G35070, AT4G35080, AT4G35110, AT4G35120, AT4G35130, AT4G35220, AT4G35240, AT4G35270, AT4G35295, AT4G35320, AT4G35335, AT4G35380, AT4G35430, AT4G35500, AT4G35510, AT4G35530, AT4G35610, AT4G35655, AT4G35680, AT4G35690, AT4G35710, AT4G35720,
AT4G35730, AT4G35731, AT4G35750, AT4G35810, AT4G35850, AT4G35910, AT4G35980, AT4G35985, AT4G36000, AT4G36010, AT4G36032, AT4G36050, AT4G36080, AT4G36105, AT4G36150, AT4G36180, AT4G36197, AT4G36245, AT4G36268, AT4G36370, AT4G36500, AT4G36515, AT4G36520, AT4G36530, AT4G36580,
AT4G36590, AT4G36600, AT4G36610, AT4G36635, AT4G36640, AT4G36648, AT4G36660, AT4G36700, AT4G36770, AT4G36790, AT4G36791, AT4G36820, AT4G36840, AT4G36925, AT4G36945, AT4G36960, AT4G36970, AT4G37020, AT4G37022, AT4G37030, AT4G37090, AT4G37100, AT4G37110, AT4G37130, AT4G37170,
AT4G37175, AT4G37210, AT4G37220, AT4G37240, AT4G37250, AT4G37380, AT4G37420, AT4G37440, AT4G37445, AT4G37480, AT4G37483, AT4G37510, AT4G37520, AT4G37530, AT4G37553, AT4G37570, AT4G37608, AT4G37620, AT4G37660, AT4G37690, AT4G37710, AT4G37820, AT4G37880, AT4G37895, AT4G37900,
AT4G37950, AT4G38010, AT4G38020, AT4G38030, AT4G38050, AT4G38070, AT4G38080, AT4G38090, AT4G38100, AT4G38120, AT4G38200, AT4G38280, AT4G38300, AT4G38340, AT4G38350, AT4G38380, AT4G38480, AT4G38545, AT4G38650, AT4G38660, AT4G38670, AT4G38690, AT4G38700, AT4G38710, AT4G38760,
AT4G38780, AT4G38840, AT4G38860, AT4G38890, AT4G38930, AT4G38932, AT4G38940, AT4G38950, AT4G38980, AT4G39020, AT4G39040, AT4G39050, AT4G39110, AT4G39140, AT4G39150, AT4G39160, AT4G39300, AT4G39320, AT4G39361, AT4G39420, AT4G39520, AT4G39530, AT4G39580, AT4G39600, AT4G39610,
AT4G39630, AT4G39670, AT4G39690, AT4G39700, AT4G39720, AT4G39756, AT4G39760, AT4G39780, AT4G39790, AT4G39795, AT4G39810, AT4G39830, AT4G39840, AT4G39860, AT4G39880, AT4G39970, AT4G40000, AT4G40011, AT4G40042, AT4G40050, AT4G40070, AT4G40080, AT4G40085, AT5G01020, AT5G01075,
AT5G01120, AT5G01130, AT5G01150, AT5G01160, AT5G01200, AT5G01210, AT5G01215, AT5G01225, AT5G01230, AT5G01250, AT5G01260, AT5G01280, AT5G01290, AT5G01300, AT5G01320, AT5G01365, AT5G01380, AT5G01390, AT5G01420, AT5G01430, AT5G01470, AT5G01570, AT5G01590, AT5G01610, AT5G01660,
AT5G01670, AT5G01700, AT5G01710, AT5G01712, AT5G01715, AT5G01720, AT5G01750, AT5G01760, AT5G01780, AT5G01849, AT5G01850, AT5G01881, AT5G01890, AT5G01910, AT5G01940, AT5G01950, AT5G01990, AT5G02021, AT5G02025, AT5G02070, AT5G02080, AT5G02140, AT5G02170, AT5G02180, AT5G02220,
AT5G02230, AT5G02330, AT5G02385, AT5G02420, AT5G02430, AT5G02435, AT5G02450, AT5G02460, AT5G02520, AT5G02530, AT5G02550, AT5G02570, AT5G02580, AT5G02590, AT5G02650, AT5G02660, AT5G02690, AT5G02760, AT5G02830, AT5G02850, AT5G02870, AT5G02890, AT5G02920, AT5G02930, AT5G02940,
AT5G02970, AT5G02980, AT5G03010, AT5G03020, AT5G03030, AT5G03100, AT5G03120, AT5G03130, AT5G03140, AT5G03220, AT5G03230, AT5G03250, AT5G03285, AT5G03320, AT5G03330, AT5G03350, AT5G03360, AT5G03370, AT5G03377, AT5G03380, AT5G03390, AT5G03400, AT5G03420, AT5G03430, AT5G03435,
AT5G03460, AT5G03480, AT5G03495, AT5G03500, AT5G03580, AT5G03590, AT5G03600, AT5G03610, AT5G03620, AT5G03640, AT5G03660, AT5G03710, AT5G03750, AT5G03775, AT5G03795, AT5G03810, AT5G03820, AT5G03837, AT5G03850, AT5G03870, AT5G03880, AT5G03890, AT5G03900, AT5G03920, AT5G03930,
AT5G03980, AT5G04000, AT5G04045, AT5G04060, AT5G04120, AT5G04160, AT5G04170, AT5G04235, AT5G04238, AT5G04250, AT5G04270, AT5G04310, AT5G04320, AT5G04440, AT5G04460, AT5G04480, AT5G04520, AT5G04610, AT5G04670, AT5G04690, AT5G04730, AT5G04750, AT5G04760, AT5G04780, AT5G04810,
AT5G04830, AT5G04860, AT5G04910, AT5G04920, AT5G04960, AT5G04970, AT5G04980, AT5G05020, AT5G05050, AT5G05130, AT5G05140, AT5G05210, AT5G05230, AT5G05240, AT5G05250, AT5G05310, AT5G05320, AT5G05350, AT5G05400, AT5G05550, AT5G05570, AT5G05598, AT5G05600, AT5G05650, AT5G05657,
AT5G05790, AT5G05840, AT5G05890, AT5G05910, AT5G05960, AT5G05965, AT5G05990, AT5G06040, AT5G06043, AT5G06110, AT5G06120, AT5G06130, AT5G06220, AT5G06260, AT5G06270, AT5G06278, AT5G06280, AT5G06360, AT5G06370, AT5G06400, AT5G06430, AT5G06520, AT5G06540, AT5G06550, AT5G06570,
AT5G06660, AT5G06670, AT5G06700, AT5G06730, AT5G06790, AT5G06830, AT5G06890, AT5G06930, AT5G06970, AT5G06980, AT5G06990, AT5G07020, AT5G07030, AT5G07080, AT5G07150, AT5G07160, AT5G07170, AT5G07215, AT5G07310, AT5G07315, AT5G07322, AT5G07360, AT5G07380, AT5G07420, AT5G07475,
AT5G07490, AT5G07505, AT5G07570, AT5G07571, AT5G07572, AT5G07600, AT5G07630, AT5G07640, AT5G07650, AT5G07670, AT5G07675, AT5G07685, AT5G07710, AT5G07770, AT5G07790, AT5G07860, AT5G07870, AT5G07910, AT5G07970, AT5G07980, AT5G08010, AT5G08050, AT5G08060, AT5G08110, AT5G08139,
AT5G08220, AT5G08240, AT5G08250, AT5G08270, AT5G08300, AT5G08305, AT5G08310, AT5G08320, AT5G08350, AT5G08390, AT5G08400, AT5G08415, AT5G08430, AT5G08440, AT5G08460, AT5G08480, AT5G08520, AT5G08560, AT5G08580, AT5G08600, AT5G08650, AT5G08695, AT5G08720, AT5G08750, AT5G08760,
AT5G09210, AT5G09280, AT5G09290, AT5G09310, AT5G09380, AT5G09430, AT5G09480, AT5G09560, AT5G09620, AT5G09630, AT5G09700, AT5G09720, AT5G09760, AT5G09770, AT5G09780, AT5G09795, AT5G09800, AT5G09840, AT5G09850, AT5G09876, AT5G09880, AT5G09940, AT5G09975, AT5G10020, AT5G10040,
AT5G10110, AT5G10120, AT5G10130, AT5G10150, AT5G10160, AT5G10200, AT5G10210, AT5G10235, AT5G10310, AT5G10320, AT5G10340, AT5G10390, AT5G10400, AT5G10460, AT5G10525, AT5G10560, AT5G10570, AT5G10590, AT5G10605, AT5G10630, AT5G10650, AT5G10660, AT5G10670, AT5G10680, AT5G10710,
AT5G10760, AT5G10770, AT5G10780, AT5G10800, AT5G10890, AT5G10900, AT5G10946, AT5G10960, AT5G10980, AT5G10990, AT5G11000, AT5G11010, AT5G11020, AT5G11027, AT5G11070, AT5G11090, AT5G11140, AT5G11240, AT5G11242, AT5G11250, AT5G11310, AT5G11325, AT5G11340, AT5G11370, AT5G11410,
AT5G11420, AT5G11430, AT5G11470, AT5G11475, AT5G11550, AT5G11580, AT5G11600, AT5G11620, AT5G11650, AT5G11660, AT5G11680, AT5G11700, AT5G11710, AT5G11720, AT5G11750, AT5G11780, AT5G11820, AT5G11830, AT5G11840, AT5G11850, AT5G11880, AT5G11900, AT5G11910, AT5G11930, AT5G11940,
AT5G11960, AT5G11970, AT5G11980, AT5G12010, AT5G12040, AT5G12043, AT5G12050, AT5G12060, AT5G12070, AT5G12120, AT5G12190, AT5G12220, AT5G12240, AT5G12270, AT5G12280, AT5G12323, AT5G12340, AT5G12350, AT5G12360, AT5G12400, AT5G12410, AT5G12420, AT5G12440, AT5G12450, AT5G12460,
AT5G12470, AT5G12850, AT5G12880, AT5G12890, AT5G12910, AT5G12920, AT5G12940, AT5G12950, AT5G12970, AT5G12980, AT5G13070, AT5G13090, AT5G13100, AT5G13130, AT5G13140, AT5G13181, AT5G13200, AT5G13225, AT5G13240, AT5G13250, AT5G13260, AT5G13380, AT5G13400, AT5G13410, AT5G13470,
AT5G13548, AT5G13560, AT5G13590, AT5G13610, AT5G13655, AT5G13660, AT5G13720, AT5G13760, AT5G13810, AT5G13845, AT5G13880, AT5G13890, AT5G13920, AT5G13940, AT5G13970, AT5G13980, AT5G14020, AT5G14030, AT5G14035, AT5G14130, AT5G14210, AT5G14230, AT5G14260, AT5G14330, AT5G14370,
AT5G14430, AT5G14440, AT5G14450, AT5G14460, AT5G14470, AT5G14480, AT5G14520, AT5G14530, AT5G14560, AT5G14602, AT5G14610, AT5G14650, AT5G14690, AT5G14700, AT5G14710, AT5G14720, AT5G14730, AT5G14770, AT5G14840, AT5G14880, AT5G14890, AT5G14900, AT5G14920, AT5G14940, AT5G14980,
AT5G15010, AT5G15040, AT5G15060, AT5G15080, AT5G15120, AT5G15140, AT5G15180, AT5G15190, AT5G15240, AT5G15280, AT5G15300, AT5G15340, AT5G15390, AT5G15400, AT5G15420, AT5G15430, AT5G15480, AT5G15510, AT5G15520, AT5G15546, AT5G15610, AT5G15620, AT5G15640, AT5G15660, AT5G15670,
AT5G15690, AT5G15700, AT5G15740, AT5G15802, AT5G15810, AT5G15815, AT5G15845, AT5G15870, AT5G15880, AT5G15910, AT5G15940, AT5G16090, AT5G16100, AT5G16160, AT5G16200, AT5G16210, AT5G16220, AT5G16235, AT5G16240, AT5G16250, AT5G16300, AT5G16340, AT5G16360, AT5G16380, AT5G16453,
AT5G16460, AT5G16550, AT5G16567, AT5G16590, AT5G16610, AT5G16640, AT5G16680, AT5G16700, AT5G16720, AT5G16730, AT5G16740, AT5G16800, AT5G16880, AT5G16900, AT5G16930, AT5G16960, AT5G17000, AT5G17010, AT5G17090, AT5G17100, AT5G17110, AT5G17120, AT5G17140, AT5G17160, AT5G17233,
AT5G17250, AT5G17262, AT5G17270, AT5G17280, AT5G17350, AT5G17360, AT5G17370, AT5G17380, AT5G17390, AT5G17410, AT5G17440, AT5G17460, AT5G17500, AT5G17510, AT5G17560, AT5G17570, AT5G17600, AT5G17610, AT5G17650, AT5G17670, AT5G17680, AT5G17720, AT5G17725, AT5G17740, AT5G17760,
AT5G17795, AT5G17820, AT5G17830, AT5G17847, AT5G17850, AT5G17900, AT5G17910, AT5G17980, AT5G18037, AT5G18130, AT5G18160, AT5G18200, AT5G18220, AT5G18250, AT5G18260, AT5G18320, AT5G18340, AT5G18350, AT5G18360, AT5G18370, AT5G18390, AT5G18403, AT5G18404, AT5G18420, AT5G18430,
AT5G18450, AT5G18470, AT5G18490, AT5G18500, AT5G18510, AT5G18550, AT5G18590, AT5G18600, AT5G18610, AT5G18630, AT5G18650, AT5G18661, AT5G18720, AT5G18730, AT5G18755, AT5G18770, AT5G18840, AT5G18900, AT5G18920, AT5G18940, AT5G18970, AT5G18990, AT5G19025, AT5G19030, AT5G19050,
AT5G19060, AT5G19090, AT5G19095, AT5G19100, AT5G19120, AT5G19151, AT5G19165, AT5G19170, AT5G19172, AT5G19221, AT5G19230, AT5G19240, AT5G19250, AT5G19270, AT5G19290, AT5G19300, AT5G19370, AT5G19390, AT5G19420, AT5G19430, AT5G19485, AT5G19510, AT5G19540, AT5G19570, AT5G19580,
AT5G19590, AT5G19640, AT5G19700, AT5G19710, AT5G19720, AT5G19729, AT5G19810, AT5G19840, AT5G19850, AT5G19880, AT5G19890, AT5G19920, AT5G19930, AT5G19970, AT5G20030, AT5G20060, AT5G20090, AT5G20120, AT5G20220, AT5G20225, AT5G20260, AT5G20310, AT5G20370, AT5G20447, AT5G20500,
AT5G20580, AT5G20660, AT5G20670, AT5G20790, AT5G20820, AT5G20840, AT5G20860, AT5G20870, AT5G20950, AT5G20970, AT5G21020, AT5G21030, AT5G21050, AT5G21070, AT5G21100, AT5G21105, AT5G21110, AT5G21130, AT5G21280, AT5G21535, AT5G21940, AT5G21950, AT5G22050, AT5G22070, AT5G22080,
AT5G22090, AT5G22100, AT5G22170, AT5G22180, AT5G22190, AT5G22200, AT5G22270, AT5G22280, AT5G22310, AT5G22315, AT5G22340, AT5G22355, AT5G22390, AT5G22430, AT5G22450, AT5G22460, AT5G22470, AT5G22480, AT5G22490, AT5G22530, AT5G22540, AT5G22550, AT5G22555, AT5G22580, AT5G22590,
AT5G22608, AT5G22610, AT5G22670, AT5G22730, AT5G22760, AT5G22780, AT5G22792, AT5G22820, AT5G22840, AT5G22850, AT5G22860, AT5G22930, AT5G23027, AT5G23100, AT5G23110, AT5G23130, AT5G23155, AT5G23160, AT5G23170, AT5G23200, AT5G23212, AT5G23235, AT5G23330, AT5G23350, AT5G23360,
AT5G23370, AT5G23380, AT5G23390, AT5G23430, AT5G23480, AT5G23510, AT5G23540, AT5G23550, AT5G23575, AT5G23590, AT5G23600, AT5G23610, AT5G23650, AT5G23680, AT5G23690, AT5G23700, AT5G23710, AT5G23750, AT5G23760, AT5G23820, AT5G23850, AT5G23870, AT5G23900, AT5G23903, AT5G23920,
AT5G23930, AT5G23970, AT5G23989, AT5G24040, AT5G24050, AT5G24070, AT5G24080, AT5G24100, AT5G24130, AT5G24155, AT5G24165, AT5G24170, AT5G24180, AT5G24190, AT5G24210, AT5G24220, AT5G24240, AT5G24250, AT5G24260, AT5G24313, AT5G24316, AT5G24318, AT5G24320, AT5G24340, AT5G24350,
AT5G24352, AT5G24370, AT5G24390, AT5G24430, AT5G24450, AT5G24460, AT5G24490, AT5G24580, AT5G24593, AT5G24600, AT5G24610, AT5G24620, AT5G24680, AT5G24735, AT5G24740, AT5G24760, AT5G24810, AT5G24830, AT5G24890, AT5G24990, AT5G25010, AT5G25020, AT5G25070, AT5G25100, AT5G25102,
AT5G25170, AT5G25200, AT5G25210, AT5G25230, AT5G25240, AT5G25265, AT5G25270, AT5G25280, AT5G25300, AT5G25310, AT5G25340, AT5G25360, AT5G25400, AT5G25410, AT5G25420, AT5G25430, AT5G25451, AT5G25475, AT5G25490, AT5G25510, AT5G25550, AT5G25570, AT5G25585, AT5G25590, AT5G25615,
AT5G25630, AT5G25750, AT5G25752, AT5G25757, AT5G25790, AT5G25800, AT5G25820, AT5G25920, AT5G25930, AT5G25940, AT5G25950, AT5G25955, AT5G25960, AT5G25990, AT5G26015, AT5G26050, AT5G26060, AT5G26070, AT5G26080, AT5G26090, AT5G26100, AT5G26110, AT5G26114, AT5G26150, AT5G26190,
AT5G26250, AT5G26260, AT5G26280, AT5G26286, AT5G26290, AT5G26300, AT5G26330, AT5G26350, AT5G26360, AT5G26582, AT5G26600, AT5G26610, AT5G26617, AT5G26620, AT5G26622, AT5G26630, AT5G26670, AT5G26680, AT5G26690, AT5G26700, AT5G26710, AT5G26730, AT5G26749, AT5G26760, AT5G26775,
AT5G26800, AT5G26810, AT5G26840, AT5G26960, AT5G26990, AT5G27010, AT5G27020, AT5G27095, AT5G27140, AT5G27220, AT5G27280, AT5G27290, AT5G27330, AT5G27370, AT5G27395, AT5G27400, AT5G27430, AT5G27440, AT5G27460, AT5G27480, AT5G27490, AT5G27530, AT5G27550, AT5G27603, AT5G27606,
AT5G27650, AT5G27690, AT5G27700, AT5G27705, AT5G27715, AT5G27730, AT5G27760, AT5G27770, AT5G27771, AT5G27800, AT5G27810, AT5G27870, AT5G27880, AT5G27885, AT5G27889, AT5G27920, AT5G27930, AT5G27944, AT5G27950, AT5G27970, AT5G27980, AT5G27990, AT5G28000, AT5G28010, AT5G28040,
AT5G28053, AT5G28140, AT5G28141, AT5G28143, AT5G28145, AT5G28150, AT5G28160, AT5G28165, AT5G28170, AT5G28190, AT5G28200, AT5G28235, AT5G28237, AT5G28250, AT5G28262, AT5G28280, AT5G28285, AT5G28287, AT5G28295, AT5G28310, AT5G28400, AT5G28465, AT5G28469, AT5G28470, AT5G28480,
AT5G28491, AT5G28497, AT5G28500, AT5G28515, AT5G28524, AT5G28535, AT5G28545, AT5G28560, AT5G28570, AT5G28620, AT5G28637, AT5G28642, AT5G28655, AT5G28662, AT5G28673, AT5G28675, AT5G28690, AT5G28700, AT5G28712, AT5G28720, AT5G28773, AT5G28776, AT5G28820, AT5G28850, AT5G28880,
AT5G28894, AT5G28897, AT5G28900, AT5G28910, AT5G28916, AT5G28926, AT5G28930, AT5G28960, AT5G28980, AT5G28996, AT5G29015, AT5G29975, AT5G30060, AT5G30490, AT5G30495, AT5G30584, AT5G31092, AT5G31412, AT5G31536, AT5G31804, AT5G31807, AT5G31838, AT5G32072, AT5G32450, AT5G32460,
AT5G32470, AT5G32563, AT5G32613, AT5G32621, AT5G32628, AT5G32825, AT5G32875, AT5G32925, AT5G33150, AT5G33175, AT5G33240, AT5G33250, AT5G33259, AT5G33260, AT5G33280, AT5G33300, AT5G33355, AT5G33370, AT5G33382, AT5G33395, AT5G33398, AT5G33399, AT5G33402, AT5G33410, AT5G33428,
AT5G33436, AT5G34560, AT5G34581, AT5G34770, AT5G34780, AT5G34828, AT5G34829, AT5G34831, AT5G34833, AT5G34835, AT5G34848, AT5G34852, AT5G34860, AT5G34869, AT5G34925, AT5G34930, AT5G35050, AT5G35069, AT5G35076, AT5G35110, AT5G35140, AT5G35170, AT5G35180, AT5G35200, AT5G35230,
AT5G35332, AT5G35339, AT5G35341, AT5G35370, AT5G35375, AT5G35380, AT5G35400, AT5G35405, AT5G35413, AT5G35420, AT5G35425, AT5G35430, AT5G35460, AT5G35480, AT5G35555, AT5G35570, AT5G35575, AT5G35605, AT5G35608, AT5G35660, AT5G35690, AT5G35695, AT5G35730, AT5G35732, AT5G35735,
AT5G35740, AT5G35753, AT5G35756, AT5G35760, AT5G35775, AT5G35777, AT5G35800, AT5G35860, AT5G35880, AT5G35890, AT5G35914, AT5G35930, AT5G35950, AT5G35960, AT5G35965, AT5G35970, AT5G35995, AT5G36002, AT5G36090, AT5G36100, AT5G36160, AT5G36185, AT5G36200, AT5G36210, AT5G36226,
AT5G36230, AT5G36240, AT5G36280, AT5G36293, AT5G36297, AT5G36300, AT5G36903, AT5G36920, AT5G36925, AT5G36930, AT5G36937, AT5G36960, AT5G36980, AT5G37000, AT5G37010, AT5G37017, AT5G37030, AT5G37050, AT5G37130, AT5G37160, AT5G37170, AT5G37200, AT5G37210, AT5G37240, AT5G37250,
AT5G37280, AT5G37290, AT5G37310, AT5G37320, AT5G37330, AT5G37340, AT5G37350, AT5G37360, AT5G37380, AT5G37381, AT5G37383, AT5G37410, AT5G37420, AT5G37430, AT5G37445, AT5G37450, AT5G37460, AT5G37470, AT5G37476, AT5G37478, AT5G37480, AT5G37485, AT5G37490, AT5G37530, AT5G37540,
AT5G37570, AT5G37590, AT5G37610, AT5G37620, AT5G37690, AT5G37710, AT5G37740, AT5G37760, AT5G37790, AT5G37795, AT5G37840, AT5G37860, AT5G37870, AT5G37900, AT5G37910, AT5G37920, AT5G37940, AT5G37970, AT5G37980, AT5G38000, AT5G38010, AT5G38035, AT5G38040, AT5G38060, AT5G38070,
AT5G38100, AT5G38192, AT5G38212, AT5G38230, AT5G38240, AT5G38270, AT5G38275, AT5G38300, AT5G38310, AT5G38314, AT5G38320, AT5G38340, AT5G38378, AT5G38393, AT5G38396, AT5G38400, AT5G38440, AT5G38460, AT5G38490, AT5G38500, AT5G38610, AT5G38680, AT5G38700, AT5G38710, AT5G38720,
AT5G38730, AT5G38750, AT5G38760, AT5G38820, AT5G38840, AT5G38850, AT5G38895, AT5G38900, AT5G38910, AT5G38920, AT5G38975, AT5G38990, AT5G39000, AT5G39020, AT5G39030, AT5G39090, AT5G39095, AT5G39110, AT5G39200, AT5G39205, AT5G39220, AT5G39230, AT5G39250, AT5G39330, AT5G39350,
AT5G39370, AT5G39390, AT5G39410, AT5G39430, AT5G39450, AT5G39460, AT5G39470, AT5G39471, AT5G39493, AT5G39530, AT5G39535, AT5G39560, AT5G39600, AT5G39730, AT5G39840, AT5G39850, AT5G39861, AT5G39895, AT5G39910, AT5G39995, AT5G40020, AT5G40060, AT5G40150, AT5G40190, AT5G40250
